GO term: neurohypophyseal hormone activity
Species: Homo sapiens
Database: Gene Ontology annotations
Description: The action characteristic of a neurohypophyseal hormone, any of a family of structurally and functionally related nonapeptides that are synthesized as part of a larger precursor molecule comprising a signal peptide, the nonapeptide hormone, and a neurophysin.
Identifier: GO:0005185
Synonyms: neurohypophysial hormone activity
Parent terms: is a neuropeptide hormone activity
Aspect: molecular function
Evidence codes: IDA direct assay; IEA electronic annotation

Genes annotated directly (2):
- OXT (oxytocin/neurophysin I prepropeptide): enables, IDA PMID:15931222; IDA PMID:20538951; IDA PMID:21220339; IDA (has input OXTR) PMID:35241813; 2 more
- AVP (arginine vasopressin): enables, IEA
